GO term: vacuolar transport
Species: Danio rerio
Database: Gene Ontology annotations
Description: The directed movement of substances into, out of or within a vacuole.
Identifier: GO:0007034
Parent terms: is a intracellular transport
Child terms with annotated genes: protein targeting to vacuole (11); Golgi to vacuole transport (5); lysosomal transport (30); late endosome to vacuole transport (19)
Aspect: biological process
Evidence codes: IBA biological aspect of ancestor; IEA electronic annotation

Genes annotated directly: involved in, IBA (5):
- atp6v0d1 (ATPase H+ transporting V0 subunit d1)
- ccz1 (CCZ1 vacuolar protein trafficking and biogenesis associated)
- vipas39 (VPS33B interacting protein, apical-basolateral polarity regulator, spe-39 homolog)
- vps41 (VPS41 subunit of HOPS complex)
- vps51 (VPS51 subunit of GARP complex)

Genes annotated directly: involved in, IEA (15):
- chmp1a (charged multivesicular body protein 1A)
- chmp1b (charged multivesicular body protein 1B)
- chmp2a (charged multivesicular body protein 2A)
- chmp2ba (charged multivesicular body protein 2Ba)
- chmp2bb (charged multivesicular body protein 2Bb)
- chmp3 (charged multivesicular body protein 3)
- chmp4ba (charged multivesicular body protein 4Ba)
- chmp4bb (charged multivesicular body protein 4Bb)
- chmp5a (charged multivesicular body protein 5a)
- chmp5b (charged multivesicular body protein 5b)
- chmp6a (charged multivesicular body protein 6a)
- chmp6b (charged multivesicular body protein 6b)
- chmp7 (charged multivesicular body protein 7)
- ndfip1l (Nedd4 family interacting protein 1, like)
- ndfip2 (Nedd4 family interacting protein 2)

Further genes annotated to more specific terms (47):
dennd3b, mon1ba, pik3r4, sorl1, gnptab, becn1, hook1, ankfy1, aktip, vps8, hspa8, snapin, vps52, dennd3a, vps37d, vps37ba, vps53, vps36, vamp7, mfsd1, pikfyve, plekhf2, ptpn23b, ap1m1, ap2m1b,
scarb2b, arl8bb, mvb12a, mgrn1a, fig4a, ap3d1, trak1a, stbd1, mon1a, mgrn1b, vti1a, vcp, mon1bb, vps18, vps25, ap2m1a, ptpn23a, arl8ba, snf8, vta1, fhip1b, arl8a
